Relations of Homo sapiens KCNA5 in curated interaction databases, through Pathway Commons

KCNA5 interacts with ABCB10 (IntAct/BioGRID) [PMID 28514442, 33961781]; ABCD4 (IntAct/BioGRID) [PMID 28514442]; ACTN2 (IntAct/BioGRID/HPRD) [PMID 10812072, 11389904, 12860415]; ADCK2 (IntAct/BioGRID) [PMID 28514442, 33961781]; ADCY3 (IntAct/BioGRID) [PMID 28514442]; ANKLE2 (IntAct/BioGRID) [PMID 28514442, 33961781]; ATP2A3 (IntAct/BioGRID) [PMID 28514442, 33961781]; ATP2B4 (IntAct/BioGRID) [PMID 28514442, 33961781]; C1orf43 (IntAct/BioGRID) [PMID 28514442, 33961781]; CAV1 (BioGRID) [PMID 18218624, 26931497, 27075359]; CD320 (BioGRID) [PMID 33961781]; CYB5R1 (IntAct/BioGRID) [PMID 28514442, 33961781]; DCTN2 (BioGRID) [PMID 16051887]; DLG1 (IntAct/BioGRID/HPRD) [PMID 12970345, 16466689, 24550280]; DLG4 (BioGRID/HPRD) [PMID 12435606, 12860415, 16466689]; DNAJC18 (IntAct/BioGRID) [PMID 28514442, 33961781]; DOLK (IntAct/BioGRID) [PMID 28514442, 33961781]; DYNC1I1 (BioGRID) [PMID 16051887]; ERBIN (BioGRID) [PMID 15123239]; FHL1 (BioGRID) [PMID 18281375, 22053194]; FYN (BioGRID) [PMID 11149959]; GHDC (IntAct/BioGRID) [PMID 28514442, 33961781]; GOLM1 (IntAct/BioGRID) [PMID 28514442, 33961781]; HSP90AA1 (BioGRID) [PMID 22939624]; HSP90AB1 (IntAct) [PMID 22939624].
KCNA5 interacts with HSPA8 (BioGRID) [PMID 26232501]; KCNA2 (BioGRID/HPRD) [PMID 11149959, 12815189]; KCNA3 (IntAct/BioGRID) [PMID 18218624, 28514442, 33961781]; KCNA4 (BioGRID) [PMID 11149959]; KCNAB1 (BioGRID) [PMID 22547057]; KCNAB2 (IntAct/BioGRID) [PMID 23390957, 28514442, 33961781]; KCND3 (BioGRID) [PMID 32709127]; LEMD2 (IntAct/BioGRID) [PMID 28514442]; MTNAP1 (IntAct/BioGRID) [PMID 28514442, 33961781]; NPHP1 (IntAct/BioGRID) [PMID 28514442, 33961781]; NT5C3A (IntAct/BioGRID) [PMID 28514442, 33961781]; PRKCB (BioGRID) [PMID 22547057]; PRKCQ (BioGRID) [PMID 22547057]; PTPRE (HPRD) [PMID 10921884]; RAB11A (IntAct/BioGRID) [PMID 19706553]; RAB4A (BioGRID) [PMID 18755741]; RAB5A (BioGRID) [PMID 18755741]; RACK1 (BioGRID) [PMID 22547057]; RHBDD1 (BioGRID) [PMID 33961781]; RHBDD3 (IntAct/BioGRID) [PMID 28514442, 33961781]; RPS27A (DIP) [PMID 17261810]; SARAF (IntAct/BioGRID) [PMID 28514442, 33961781]; SCRIB (IntAct) [PMID 24550280]; SIRT1 (BioGRID) [PMID 23390957]; SLC27A6 (IntAct/BioGRID) [PMID 28514442, 33961781].
KCNA5 interacts with SLC30A6 (IntAct/BioGRID) [PMID 28514442, 33961781]; SNTA1 (BioGRID) [PMID 15123239]; SRC (BioGRID/HPRD) [PMID 8953041, 11149959]; STUB1 (BioGRID) [PMID 26232501]; SUMO1 (IntAct/DIP) [PMID 17261810]; SUMO2 (IntAct/DIP) [PMID 17261810]; SUMO3 (IntAct/DIP) [PMID 17261810]; TFRC (BioGRID) [PMID 18218624]; TMEM107 (IntAct/BioGRID) [PMID 32296183]; TMEM223 (IntAct/BioGRID) [PMID 28514442, 33961781]; TMX2 (IntAct/BioGRID) [PMID 28514442, 33961781]; TNK2 (BioGRID) [PMID 14506255]; UBA52 (DIP) [PMID 17261810]; UBB (DIP) [PMID 17261810]; UBC (IntAct/DIP) [PMID 17261810]; UBE2I (IntAct/DIP/BioGRID) [PMID 17261810]; VANGL2 (IntAct/BioGRID) [PMID 28514442, 33961781]; YIPF4 (IntAct/BioGRID) [PMID 28514442].